PE(20:5(5Z,8Z,11Z,14Z,17Z)/20:4(5Z,8Z,11Z,14Z))
Homo sapiens, Harmonizome dataset HMDB Metabolites of Enzymes

Link: http://www.hmdb.ca/metabolites/HMDB09465
Set type: metabolite
Association: protein-metabolite associations by manual literature curation
Measurement: association by literature curation

Genes (42):
ATP8A1, ATP10A, CEPT1, PLA2G2E, ATP9A, PLSCR4, SELENOI, ATP11A, PLSCR2, ATP10B, PLA2G1B, PLTP, PLA2G4B, ATP11C, PLD1, NAPEPLD, ATP8B2, PISD, PEBP1, PLD2, PLSCR3, PLA2G5, PLA2G10, PLA2G4A, ATP8B3,
ATP8A2, ABHD4, ATP8B1, ATP10D, PLD4, PEMT, PEBP4, PLA2G6, PLSCR1, PLD3, ATP11B, PLSCR5, PLA2G2F, PLA2G12B, PLA2G2D, PLA2G3, ATP8B4
